nemaline myopathy 2
Homo sapiens, GenCC gene-disease validity submissions

Identifier: MONDO:0009725

Genes (1):
- NEB (nebulin): limited (autosomal dominant, Ambry Genetics); definitive (autosomal recessive, ClinGen) PMID:10051637 PMID:12837582; strong (autosomal recessive, Labcorp Genetics (formerly Invitae)) PMID:12207937 PMID:16917880; definitive (autosomal recessive, Myriad Women's Health); 3 more
